GO term: response to ionizing radiation
Species: Homo sapiens
Database: Gene Ontology annotations
Description: Any process that results in a change in state or activity of a cell or an organism (in terms of movement, secretion, enzyme production, gene expression, etc.) as a result of a ionizing radiation stimulus. Ionizing radiation is radiation with sufficient energy to remove electrons from atoms and may arise from spontaneous decay of unstable isotopes, resulting in alpha and beta particles and gamma rays. Ionizing radiation also includes X-rays.
Identifier: GO:0010212
Synonyms: response to ionising radiation; response to ionizing radiation stimulus
Parent terms: is a response to radiation
Child terms with annotated genes: response to X-ray (19); response to gamma radiation (36); cellular response to ionizing radiation (62)
Aspect: biological process
Evidence codes: IBA biological aspect of ancestor; IDA direct assay; IEA electronic annotation; IMP mutant phenotype; ISS sequence or structural similarity; NAS non-traceable author statement

Genes annotated directly (31):
- ABRAXAS1 (abraxas 1, BRCA1 A complex subunit): involved in, IMP PMID:17525340; IMP PMID:17643121; IMP PMID:19261748
- AEN (apoptosis enhancing nuclease): involved in, IDA PMID:16171785
- ATM (ATM serine/threonine kinase): involved in, IDA PMID:11375976; IDA PMID:9733515; IEA
- BABAM1 (BRISC and BRCA1 A complex member 1): involved in, IMP PMID:19261748; IMP PMID:19261749
- BABAM2 (BRISC and BRCA1 A complex member 2): involved in, IMP PMID:19261748; IMP PMID:19261749
- BRAT1 (BRCA1 associated ATM activator 1): involved in, IMP PMID:16452482
- BRCA1 (BRCA1 DNA repair associated): involved in, IMP PMID:17525340; IMP PMID:17643121; IMP PMID:19261748
- BRCC3 (BRCA1/BRCA2-containing complex subunit 3): involved in, IMP PMID:17525341; IMP PMID:19261746; IMP PMID:19261748
- CLK2 (CDC like kinase 2): involved in, IMP PMID:20682768
- COP1 (COP1 E3 ubiquitin ligase): involved in, IDA PMID:19805145
- EYA1 (EYA transcriptional coactivator and phosphatase 1): involved in, IDA PMID:19234442
- EYA3 (EYA transcriptional coactivator and phosphatase 3): involved in, IDA PMID:19234442
- H2AX (H2A.X variant histone): involved in, NAS PMID:19234442
- INIP (INTS3 and NABP interacting protein): involved in, IMP PMID:19605351; IMP PMID:19683501
- INTS3 (integrator complex subunit 3): involved in, IMP PMID:19605351; IMP PMID:19683501
- KAT5 (lysine acetyltransferase 5): involved in, IDA PMID:18397884
- MRNIP (MRN complex interacting protein): involved in, IMP PMID:27568553
- MTA1 (metastasis associated 1): involved in, IDA PMID:19805145; IBA
- NABP1 (nucleic acid binding protein 1): involved in, IMP PMID:19605351; IMP PMID:19683501; IBA; IEA
- NABP2 (nucleic acid binding protein 2): involved in, IMP PMID:19605351; IMP PMID:19683501; IBA; IEA
- NHEJ1 (non-homologous end joining factor 1): involved in, IDA PMID:16439205
- PAXIP1 (PAX interacting protein 1): involved in, IDA PMID:15456759
- RFWD3 (ring finger and WD repeat domain 3): involved in, IDA PMID:20173098
- RNF168 (ring finger protein 168): involved in, IDA PMID:19203578; IDA PMID:19203579; IEA
- RNF8 (ring finger protein 8): involved in, IDA PMID:18001824; IDA PMID:18001825; IEA
- SMPD1 (sphingomyelin phosphodiesterase 1): involved in, IMP PMID:8706124; IEA
- STK11 (serine/threonine kinase 11): involved in, ISS; IEA
- TICRR (TOPBP1 interacting checkpoint and replication regulator): involved in, IEA; ISS
- TOPBP1 (DNA topoisomerase II binding protein 1): involved in, IDA PMID:12773567
- UIMC1 (ubiquitin interaction motif containing 1): involved in, IMP PMID:17525340; IMP PMID:17525341; IMP PMID:17525342; IMP PMID:17643121; 1 more
- USP28 (ubiquitin specific peptidase 28): involved in, IDA PMID:16901786

Genes annotated directly: involved in, IEA (8):
ALAD, TP53, DNMT3A, LIG4, XRCC6, VCAM1, ABCG5, LZIC

Shown not to apply (1):
- BRSK1 (BR serine/threonine kinase 1): involved in, IDA PMID:15150265

Further genes annotated to more specific terms (75):
- KDM4D (lysine demethylase 4D)
- MSH2 (mutS homolog 2)
- RAD9A (RAD9 checkpoint clamp component A)
- DCUN1D3 (defective in cullin neddylation 1 domain containing 3)
- CYBA (cytochrome b-245 alpha chain)
- BRCA2 (BRCA2 DNA repair associated)
- NET1 (neuroepithelial cell transforming 1)
- XRRA1 (X-ray radiation resistance associated 1)
- SFRP1 (secreted frizzled related protein 1)
- RAD51AP1 (RAD51 associated protein 1)
- YAP1 (Yes1 associated transcriptional regulator)
- TGFB1 (transforming growth factor beta 1)
- RAD51 (RAD51 recombinase)
- CNOT12 (CCR4-NOT transcription complex subunit 12)
- GATA3 (GATA binding protein 3)
- NIPBL (NIPBL cohesin loading factor)
- XRCC4 (X-ray repair cross complementing 4)
- LCN2 (lipocalin 2)
- CASP3 (caspase 3)
- HUS1 (HUS1 checkpoint clamp component)
- RPL26 (ribosomal protein L26)
- EEF1D (eukaryotic translation elongation factor 1 delta)
- RHNO1 (RAD9-HUS1-RAD1 interacting nuclear orphan 1)
- PTPRC (protein tyrosine phosphatase receptor type C)
- KDM1A (lysine demethylase 1A)
- TANK (TRAF family member associated NFKB activator)
- TSPYL5 (TSPY like 5)
- CCND1 (cyclin D1)
- INTS7 (integrator complex subunit 7)
- EGR1 (early growth response 1)
- BLM (BLM RecQ like helicase)
- CRYAB (crystallin alpha B)
- CXCL10 (C-X-C motif chemokine ligand 10)
- POLB (DNA polymerase beta)
- SIRT1 (sirtuin 1)
- SFRP2 (secreted frizzled related protein 2)
- SWI5 (SWI5 homologous recombination repair protein)
- GRB2 (growth factor receptor bound protein 2)
- CLOCK (clock circadian regulator)
- ELK1 (ETS transcription factor ELK1)
- PARP1 (poly(ADP-ribose) polymerase 1)
- TOP1 (DNA topoisomerase I)
- TMEM109 (transmembrane protein 109)
- INO80 (INO80 complex ATPase subunit)
- MEN1 (menin 1)
- NUCKS1 (nuclear casein kinase and cyclin dependent kinase substrate 1)
- BARD1 (BRCA1 associated RING domain 1)
- MAPK14 (mitogen-activated protein kinase 14)
- PARTICL (promoter of MAT2A antisense radiation-induced circulating long non-coding RNA)
- GADD45A (growth arrest and DNA damage inducible alpha)
- ATR (ATR checkpoint kinase)
- MAP3K20 (mitogen-activated protein kinase kinase kinase 20)
- MIR21 (microRNA 21)
- PRKAA1 (protein kinase AMP-activated catalytic subunit alpha 1)
- TNF (tumor necrosis factor)
- SMAD3 (SMAD family member 3)
- MDM2 (MDM2 proto-oncogene)
- KARS1 (lysyl-tRNA synthetase 1)
- XRCC5 (X-ray repair cross complementing 5)
- RHOB (ras homolog family member B)
- HRAS (HRas proto-oncogene, GTPase)
- CBL (Cbl proto-oncogene)
- PRAP1 (proline rich acidic protein 1)
- ECT2 (epithelial cell transforming 2)
- WRN (WRN RecQ like helicase)
- RAD9B (RAD9 checkpoint clamp component B)
- HSF1 (heat shock transcription factor 1)
- RAD1 (RAD1 checkpoint DNA exonuclease)
- CCL7 (C-C motif chemokine ligand 7)
- FIGNL1 (fidgetin like 1)
- IKBIP (IKBKB interacting protein)
- SPIDR (scaffold protein involved in DNA repair)
- FANCD2 (FA complementation group D2)
- CDKN1A (cyclin dependent kinase inhibitor 1A)
- IFI16 (interferon gamma inducible protein 16)
